Organism: Candida albicans SC5314
Source: Gene Ontology annotations
Aspect: biological process
Evidence codes: IMP mutant phenotype

Genes annotated directly (3):
- TEM1 (Ras family GTPase): acts upstream of or within, IMP PMID:24973462
- CDC15 (serine/threonine protein kinase): acts upstream of or within, IMP PMID:29891974
- GIN4 (protein kinase): acts upstream of or within, IMP PMID:27231094

GO term: exit from mitosis
The cell cycle transition where a cell leaves M phase and enters a new G1 phase. M phase is the part of the mitotic cell cycle during which mitosis and cytokinesis take place.
Identifier: GO:0010458
Synonyms: exit from mitotic division; mitotic exit
Parent terms: is a mitotic cell cycle phase transition; part of mitotic nuclear division
